Organism: Caenorhabditis elegans
Source: WormEnrichr library Anatomic Associations WormBase 2018
Set type: genes associated with an anatomical structure

Genes (823):
aakg-5, acc-1, acc-2, acc-4, ace-1, ace-2, ace-3, ace-4, acp-2, acr-23, add-1, aex-6, age-1, agr-1, aha-1, aho-3, akt-1, akt-2, alr-1, amx-1, ani-1, anoh-1, aqp-5, aqp-6, ari-1.1,
arl-13, arl-6, arr-1, arrd-17, arrd-4, asic-1, asic-2, asna-1, atat-2, atg-18, atp-2, avr-14, bas-1, baz-2, bbs-1, bbs-2, bbs-5, bbs-8, bec-1, bicd-1, bra-1, C01G6.4, C03A3.3, C33A12.4, C39D10.5,
C50F4.4, cah-1, cah-2, calf-1, cam-1, cank-26, casy-1, cat-1, cat-2, cat-4, ccdc-149, ccpp-1, cct-2, cct-4, ceh-13, ceh-14, ceh-19, ceh-20, ceh-30, ceh-32, ceh-36, ceh-37, ceh-38, ceh-40, cfi-1,
cgh-1, cha-1, chdp-1, che-1, che-11, che-13, che-2, che-3, che-6, che-7, chhy-1, cho-1, cil-7, clc-6, clec-38, clhm-1, cnb-1, cng-1, cng-2, cng-3, cnx-1, coel-1, cog-1, coq-8, cor-1,
cpb-3, crh-1, crml-1, csk-1, cst-1, cst-2, cup-5, cwp-5, cysl-1, dac-1, daf-1, daf-11, daf-19, daf-2, daf-22, daf-25, daf-28, daf-37, daf-38, daf-41, daf-7, daf-8, daf-9, dat-1, dbl-1,
dcar-1, dcr-1, ddx-17, deg-1, deg-3, degt-1, del-2, del-3, del-4, des-2, dgk-3, dgn-1, dhc-3, die-1, djr-1.2, dkf-1, dkf-2, dlc-2, dlk-1, dma-1, dmd-3, dmsr-1, dop-1, dop-2, dop-3,
dop-4, dop-5, dop-6, dpy-14, dsc-1, dsh-1, dyf-11, dyf-13, dyf-18, dyf-2, dyf-3, dyf-5, dyf-6, dyla-1, dylt-1, dylt-2, dyn-1, dyrb-1, eat-20, eat-4, eel-1, efhc-1, efn-2, EGAP5.1, egl-13,
egl-19, egl-2, egl-21, egl-3, egl-30, egl-36, egl-4, egl-43, egl-44, egl-46, egl-5, elp-1, elpc-1, elpc-3, elt-2, eol-1, eri-6, eri-7, erm-1, ets-5, exc-9, exl-1, exoc-8, exp-1, F08G12.1,
F47G4.5, F49H12.4, fat-1, fat-4, fax-1, fbl-1, fkh-2, fkh-8, fkh-9, flp-10, flp-11, flp-12, flp-13, flp-15, flp-17, flp-19, flp-20, flp-21, flp-22, flp-25, flp-3, flp-4, flp-5, flp-6, flp-7,
flp-8, fmi-1, fozi-1, frm-4, frm-8, frpr-18, frpr-4, fut-1, gab-1, gar-1, gar-3, gasr-8, gcs-1, gcy-1, gcy-12, gcy-14, gcy-15, gcy-17, gcy-18, gcy-19, gcy-2, gcy-20, gcy-21, gcy-22, gcy-23,
gcy-25, gcy-27, gcy-29, gcy-3, gcy-31, gcy-32, gcy-33, gcy-35, gcy-4, gcy-5, gcy-6, gcy-7, gcy-8, gcy-9, glb-5, glna-3, glp-1, glr-1, glr-5, gly-2, goa-1, gon-1, gpa-1, gpa-10, gpa-11,
gpa-13, gpa-14, gpa-15, gpa-16, gpa-2, gpa-3, gpa-4, gpa-5, gpa-6, gpa-8, gpa-9, gpc-1, grd-8, grdn-1, grk-2, grld-1, gtr-1, H03A11.2, hasp-1, hda-3, hda-4, hecw-1, hen-1, hlh-10, hlh-13,
hlh-14, hlh-2, hlh-25, hlh-29, hpl-2, hpo-30, hsp-4, hyls-1, ida-1, idpp-1, ift-139, ift-20, ift-81, ifta-1, igcm-1, ins-1, ins-11, ins-12, ins-13, ins-14, ins-16, ins-18, ins-2, ins-20, ins-21,
ins-22, ins-23, ins-26, ins-29, ins-3, ins-30, ins-32, ins-35, ins-36, ins-38, ins-39, ins-4, ins-5, ins-6, ins-7, ins-8, ins-9, inx-12, inx-13, inx-18, inx-19, inx-3, inx-7, jbts-14, K07C11.10,
kal-1, kap-1, kin-29, klp-6, kpc-1, kqt-1, kqt-3, kvs-1, kvs-4, lag-2, larp-5, ldb-1, let-60, let-7, let-756, let-805, lgc-12, lgc-35, lgc-37, lgc-53, lgc-55, lgg-1, lim-4, lim-6, lin-11,
lin-14, lin-17, lin-29, lin-32, lin-4, lin-41, lite-1, lov-1, lst-1, lsy-2, lsy-27, lsy-6, lys-1, mab-20, mab-21, mab-23, mab-3, mab-7, madd-2, madd-4, maph-9, mapk-15, max-2, mbl-1, mbr-1,
mca-3, mec-1, mec-10, mec-12, mec-15, mec-17, mec-18, mec-19, mec-2, mec-3, mec-4, mec-5, mec-6, mec-7, mec-8, mec-9, mef-2, memo-1, mfb-1, mgl-3, mig-1, mig-10, mig-13, mig-2, mig-5,
mir-124, mir-1821, mir-241, mir-273, mir-34, mir-71, mir-791, mir-793, mir-84, mks-1, mks-3, mks-5, mksr-1, mksr-2, mls-2, mnm-2, mod-5, mom-4, mps-1, mps-2, mps-3, mpz-1, msi-1, mtd-1, mtm-9,
mtr-4, mua-6, mup-4, mut-7, mxl-3, myrf-1, nas-13, nas-3, ncam-1, nck-1, ncr-1, ncs-1, ncs-7, ncx-4, ncx-5, ncx-6, ncx-7, nekl-1, nhr-111, nhr-194, nhr-206, nhr-219, nhr-22, nhr-253, nhr-258,
nhr-36, nhr-38, nhr-4, nhr-41, nhr-44, nhr-50, nhr-6, nhr-62, nhr-67, nhr-69, nhr-79, nhr-83, nid-1, nipi-3, nlg-1, nlp-1, nlp-10, nlp-11, nlp-14, nlp-15, nlp-18, nlp-21, nlp-24, nlp-27, nlp-3,
nlp-5, nlp-57, nlp-6, nlp-60, nlp-69, nlp-7, nlp-8, nlp-9, nob-1, nphp-1, nphp-2, nphp-4, npr-1, npr-15, npr-17, npr-18, npr-2, npr-22, npr-4, npr-5, nrde-3, nssp-59, nssp-62, nssp-63, nssp-76,
nsy-1, nsy-4, nsy-7, ntc-1, ntr-1, ntr-2, nubp-1, nud-1, ocr-1, ocr-2, ocr-4, octr-1, odr-1, odr-10, odr-3, odr-4, odr-7, odr-8, oig-8, olrn-1, ops-1, osg-1, osm-1, osm-10, osm-12,
osm-3, osm-5, osm-6, osm-9, osta-1, oxy-5, pag-3, paqr-1, pat-12, pat-2, pat-4, pat-6, pax-3, pcrg-1, pde-1, pde-2, pde-5, pdf-1, pdf-2, pdfr-1, pdl-1, pef-1, peli-1, pept-3, pes-1,
pgp-2, php-3, pig-1, pitp-1, pkc-1, pkc-2, pkd-2, plc-1, plr-1, pmk-3, pnc-1, poml-1, ppm-2, prde-1, pros-1, ptb-1, ptl-1, ptrn-1, qdpr-1, qui-1, R01E6.5, R102.2, rab-10, rbm-39, rcan-1,
ref-2, rfip-1, rgs-3, rhgf-1, rhgf-2, ric-4, rig-4, rig-6, riok-1, rpm-1, rsp-3, rsp-6, sad-1, sam-10, sax-3, sax-7, scc-1, scrm-3, sdn-1, selt-1.1, selt-1.2, ser-1, ser-2, ser-3, ser-5,
ser-6, set-2, sgk-1, shk-1, shn-1, shw-3, sid-3, skn-1, slo-1, slo-2, sma-6, snai-1, snet-1, snf-3, snf-5, sng-1, sod-5, sop-3, sox-2, sox-3, spas-1, spin-3, sptf-1, sra-10, sra-13,
sra-17, sra-39, sra-6, sra-9, srab-1, srab-12, srab-14, srab-16, srab-20, srab-24, srab-4, srab-9, srb-6, srbc-64, srbc-66, src-1, srd-1, srd-16, srd-17, srd-23, srd-33, sre-1, sre-4, srg-30, srg-36,
srg-37, srg-41, srg-47, srh-10, srh-132, srh-139, srh-142, srh-18, srh-220, srh-234, srh-25, srh-281, srh-68, srh-74, sri-14, sri-51, srj-45, srp-2, srsx-3, srsx-37, srt-26, srt-28, srt-29, srt-45, srt-47,
srtx-1, sru-38, sru-4, srv-11, srx-43, srx-44, srx-47, srx-76, srz-1, srz-6, ssu-1, stam-1, sto-4, str-1, str-163, str-199, str-2, str-220, str-3, str-33, str-44, sulp-2, sup-26, svh-1, svh-5,
syd-9, syg-1, tax-2, tax-6, tba-1, tba-2, tba-6, tba-7, tba-9, tbb-1, tbb-2, tbb-4, tbx-2, tcl-2, ten-1, tiam-1, tig-2, tmc-1, tmem-17, tmem-231, toe-2, tol-1, top-1, tph-1, trak-1,
trp-1, trp-2, trpa-1, trpa-2, trx-1, trx-2, tsp-17, tsp-7, ttbk-3, ttbk-4, ttbk-5, ttbk-6, ttx-1, ttx-3, ttx-7, tub-1, twk-46, txdc-9, tyra-2, tyra-3, ugt-50, ugt-56, uig-1, unc-103, unc-104,
unc-115, unc-130, unc-17, unc-2, unc-23, unc-3, unc-30, unc-32, unc-36, unc-37, unc-38, unc-40, unc-42, unc-43, unc-47, unc-5, unc-53, unc-62, unc-63, unc-69, unc-7, unc-73, unc-76, unc-8, unc-86,
unc-9, vab-1, vab-15, vab-3, vdac-1, ver-2, wrk-1, xbx-1, xbx-3, xbx-4, xbx-5, xbx-6, xbx-9, Y55D5A.1, zig-1, zig-2, zig-3, zig-4, zig-5, ZK856.14, ztf-3, ztf-6, zyg-8

Gene list: sensory neuron(WBbt:0005759)
